negative regulation of advanced glycation end-product receptor activity (GO:1904604)
Homo sapiens, miEAA, GO Annotations mature

microRNAs (1):
hsa-miR-185-5p
